microRNA set: KAT14
Species: Homo sapiens
Database: miEAA, miRTarBase mature

microRNAs (5):
hsa-miR-1250-3p, hsa-miR-501-5p, hsa-miR-5196-3p, hsa-miR-4793-5p, hsa-miR-26a-5p
